Organism: Homo sapiens
Source: Harmonizome dataset JASPAR Predicted Human Transcription Factor Targets 2025
Set type: transcription factor
Association: target gene-transcription factor associations predicted using known transcription factor binding site motifs
Measurement: association by computational motif search

Genes (2500):
H4C15 KRTAP29-1 H2BC4 AGXT IL1RN TSPY10 PRR20E TYSND1 KRTAP11-1 H2AB2 CSTB ACD LDB2 GET4 KRTAP4-4 KRTAP1-1 DNAH6 AK8 CFAP90 DGCR6L ARHGEF9 RNASE7 ARL17B BOLA1 H2AC21
SCGB1C2 CDH17 RIPK2 SNRPD2 H2AC19 AURKAIP1 ROBO1 KRTAP4-6 IL9R B4GAT1 RAPGEF4 SPAG16 LRFN4 TCEA3 H3C7 ZNHIT2 AKR1B10 LDHAL6A RNASE12 LINC02893 KRTAP1-4 REPS1 ELAVL4 SULT1C4 SAA2
OOEP DDX43 PAQR9 TACR1 CCDC85B PRSS51 SERPINA10 KLHL33 PDZD4 MTRR OLFM4 CYTH2 FAM110A H2AC7 UNC45A F7 KLF10 SEPTIN2 TMEM95 ARTN ERVFRD-1 TIGD2 IFNA6 P4HA2 PROC
CEP44 TMEM218 SEMA3B SYNE1 HOMER2 CDH19 DENND3 KRTAP4-1 ZNF473 VRK3 BOLA2B ZNF197 CD300LF RGL4 MOGAT1 SPRING1 FAM20B SH3GL1 EIF2S2 ACKR1 ST20-MTHFS KRTAP2-2 NEK2 H2AC11 GALNT8
GPNMB SPMIP1 LPIN1 RGS4 MED10 UBQLNL RNF6 DIDO1 PRPF38B PTRH1 C1QTNF1 BTRC TRANK1 PLD6 AZIN2 NCOA3 KRTAP9-1 FAM219A ABHD6 ANKRD37 PARD6B HHIPL2 SLC16A6 NIPAL4 ROPN1B
POTEF KRTAP4-2 PKM CRIPTO3 CHPF2 ZNF454 TTC22 FNBP1L BRPF3 AGBL4 KCNK17 TMDD1 AKIP1 DENND2B NDUFA13 CYP2A7 IGFBPL1 NUP188 DOLK MT1H SLC25A24 RRP1B CROCC2 TGDS NECTIN4
SLC18A3 PEX7 RAB11FIP2 SLC7A8 NR1D2 RCAN1 VAMP1 INSRR TRIM64C PADI6 ADAP1 FRMPD2 CD58 NOL7 RNF114 THADA KRTAP10-11 GRPEL1 HAUS7 FMR1NB SPATC1L KANK1 SUPT20HL2 TEKT2 IFNA17
PRLH MED9 NAP1L1 USH2A PIP4P2 EFHC2 IFNA10 WDR90 PEMT MARCHF4 SRFBP1 DNPEP IFNA21 RSPH3 THNSL1 PPME1 C2CD3 ARL13B CCDC192 CFAP47 MCM7 GNAI2 PLIN2 CARTPT NAA35
HEPACAM2 KLHDC9 RIMS3 ELOVL1 COX10 PNRC1 MMAB CENPVL3 KRTAP23-1 HYPK ASB9 ACTG1 CLEC1B LAMA4 RNF7 HAT1 ZKSCAN2 SPIDR KRT75 APOO C2CD4A OR13F1 TRAF4 CDY1B GPLD1
UBN1 PPM1G SLC38A1 ZFP90 CCDC121 SMARCC2 CHST6 LBR NEK3 PCNX4 SLC29A1 KCNT2 KCNE2 ZBTB14 LGALS9C GJA4 RBFOX1 MRGPRG MYO1E NRM NFASC KSR2 RNF32 LSM14B PLCB3
CCNA1 COG5 GLYR1 GSTT4 GTF3C4 RLIM CIROZ ZMYND12 CD200R1 KRTAP10-5 NFKBIB CATSPERG DERL2 MID1IP1 SWSAP1 ULBP3 MMACHC CHD6 HAP1 MVD MLEC MTPAP FGF13 CHGA REEP5
ANKRD42 KPLCE TRAPPC4 RPS25 BRD8 KIF20A RBL1 GPR179 RNF141 MMP26 NOTCH2NLB ALDOB FAM13A TCEA1 SPRED1 RSAD2 MYCBP RAB44 PSMF1 KRTAP27-1 DDX11 DCAF12L1 CLDN17 PARD6A TMC3
ATP6V0D1 NAT8 ZNF185 PLEKHM1 ANAPC15 TCF7L1 NBPF10 POMGNT2 ARMC2 ABHD1 FLT3 BLOC1S3 DDX42 SOD1 KBTBD6 AOPEP BICRAL CHRNA4 KRTAP10-6 OXLD1 SNRPG GPR139 AMIGO3 MIGA1 NUDT10
NPRL3 SGK3 GK2 SNX1 CIAO2A IFT81 KCNMB3 EIF4A1 SOX30 TMED7 CXADR CIMIP2A ASDURF PGK2 SMLR1 KRTAP25-1 WHRN NTNG2 APLNR PLPP7 PAGE3 ADPGK PITPNM1 HCST SYT5
RAB40A MT1G CDKL5 PRKCD ANKRD18B NR6A1 ELOVL3 CILK1 INO80B DMBT1 EMC6 DAZ3 DAZ1 MIER1 DNAI4 PIKFYVE SERPINA9 RANBP10 ADSS2 PPP2R5D RNPEPL1 VDR RNF214 THEM5 RFX1
ZNF610 ESPL1 CIMAP3 WDR35 NXPE2 RNPEP RPUSD1 MARCHF1 CDADC1 PAQR6 MOGAT2 ANP32B SMIM46 NRROS PIGX SNAPC1 SLC25A18 CAMKMT PREPL EEF1A2 TAC4 MAP3K9 SLC48A1 LRRC26 RAB33B
PPIE SFRP5 TIGD4 ANKRD13D CBX2 MPP3 SP8 GOT1L1 NLRP3 GABRE TRIM26 TBX10 SELENOK RORA TUSC2 CXXC4 KPTN TTC23 PUS7 NUPR2 FXYD3 CABP4 PCSK7 GATAD2B MED12
TRA2B ITFG2 GALNT18 PRKD2 PIDD1 ZP4 SPPL2A REXO2 MLLT10 ASH2L ARHGAP23 ST3GAL5 SRP19 DYNLT3 PHF2 CAPN2 CHMP6 TSPYL4 ZNF420 PPM1E SLAMF1 CKAP4 TNFRSF4 EFR3A FERMT2
ZNF688 MAP3K5 KRT33B MROH5 GPRASP2 UBE2G2 BTN2A1 MAP2K3 ZBED1 DHRSX BEX2 TP53I11 ZNF212 CLEC5A KCNK10 ACR PTPRR SLC2A7 IDH3G ZNF592 OXER1 BMPER TM6SF2 P2RY8 OCIAD2
APOH LAMB3 BMP2K ZNF678 SPATA19 NISCH ZNF687 EXOSC6 KLK4 IFT52 PNKD RNFT2 SPATA31C2 ATP1A4 H6PD ATRN CRHR1 TMEM101 SCLY NDUFAB1 CLMP LZTS1 PINX1 POLR1F MAP2K4
TSSK6 NLRP1 IFT122 KRT74 CUL4B YTHDF3 SPRR5 NKPD1 CCDC27 PRLHR ESR2 ANXA2R TRAM1 NFE2L3 TMEM38A DTD2 OTULINL KRTAP10-2 DGKZ SEPTIN8 NAMPT KRTAP1-3 KRTAP1-5 SOAT1 PHYHIPL
SLC7A5 TEF ANKRD44 NDRG3 RPA4 EDN1 FANCE PYGM ADAMTSL2 TTC33 SH3TC1 PNMA8B CAMK1D METTL3 TNFAIP1 IFT20 MICAL3 YIPF6 PDE4C PCDH11X PCDH11Y N4BP1 PRKAR2A AJAP1 PRMT5
NCLN MTERF2 TUBA3D SLC22A15 MPZ ASB13 SFT2D3 TRIM6-TRIM34 LY6G5C KLF12 VSTM2A MEOX1 SLC16A3 ALG9 LGI2 USP30 CERS1 GANAB EN2 PGM3 GPX1 ARMC9 ZNF768 ATP1B1 SMIM3
TAS2R38 B9D2 CCNB1 MON2 HSD17B4 CEP72 KRT4 PLEKHG5 ACAP3 CROT ISM1 LCORL TYW5 GPR135 PRKAG3 TMEM65 KDSR YRDC FARP2 TNFRSF11B MED25 FUZ ITGB8 LPO HKDC1
TCTN3 ZNF273 ENKD1 BDNF UBB DNAH1 PDE6B NCOA5 HSPB6 GGTLC2 CCDC60 IFNA4 TMPRSS5 ZNF571 XG MOK PRR32 DRC3 DLEC1 KIF4A CIMIP1 MEIOC HADHA TCAF2 ART4
ENAH SMAP2 SUV39H2 IFNA16 GTF2IRD2B CENPS-CORT PROS1 TTLL10 TMEM132E ZNF660 USP8 SNAPC5 PNMA6F FGGY PTGER3 MRPS2 WFIKKN1 PRDM4 ZNF593 MSH5 CETN2 PALM3 ZNF862 DYRK3 CHTOP
MMP3 DNAJC27 OCLN S100A14 GNRHR ODAD3 RIBC2 SMC1B PIK3R4 KRTAP10-1 ZNF474 ZNF475 LINS1 CXXC1 KIF3B SURF2 TSPAN32 ZC2HC1C GGTLC1 FAM47E-STBD1 TRIM25 VWA3B RSPH10B2 HAMP MXD3
ASPH PRXL2C TSHR MT1B ADAM29 GLRA3 MGAT5B GRIN3B LIPT2 POLD3 SPDEF RMP64 PSPN CYP2B6 KLF18 ANXA7 TNNI2 DEFB107A STON2 KCNB2 MAP4K2 ZNF668 PROM2 MFHAS1 UTP6
PEA15 DNAH12 UFM1 SMAD9 R3HDML ZNF180 JAK2 PIGG RPL13A CFAP99 LMO2 CCDC32 CAPN6 CCDC141 IFT70A ASCL2 KRTAP2-3 BTN3A1 RNF222 DRC2 LTB4R CIDEB PYROXD2 NANS ANAPC13
GPRC5D ZNF267 CMPK2 HRH3 SLC25A1 MCC VAV3 IGHMBP2 MRPL21 TNK1 BPIFC PODXL CFAP69 SLC24A5 EGFL6 TM7SF3 PAIP2B DNASE2 CNIH1 CROCC GOLGA8G CTC1 TAFAZZIN HSPH1 FAM153A
GJB2 CTXN3 CLDN8 SLC26A5 MXRA5 HLA-DOA TMEM67 SUPV3L1 TRIM50 FKBP6 KIDINS220 NABP1 SPAM1 OR10AC1 DNAJC14 NIT1 PFDN2 ARMH2 GPR160 CCDC43 PPCS OXTR RTP4 CIMAP1B RMDN2
ART3 ADRA2A CHMP2B A1BG MC2R CLDN23 PFKFB1 OTUD6A SLC10A6 TBX1 LRIG1 PSMB5 CFAP157 HLA-B OR7A17 CFAP43 FAM81A NLRP7 BTBD9 PTGES2 FILIP1 DUSP28 IFI30 SPEF2 STXBP3
LRRC20 SH3BGRL KHDC1 PRPH2 RSPO2 PF4V1 ST13 SEL1L2 POLE4 ESRRG IFNA8 VIM SLC25A51 CEP290 TMTC3 CAMK2B GUCA1ANB-GUCA1A CIMIP2C CLDN20 CFAP107 CTAGE1 EIF2A ARC CCDC87 CCS
KCNN3 KANSL1L WASHC4 NCAPD3 PIP4P1 GSTA1 CAPRIN1 OR2M7 ANGPT2 ADAM32 MANSC1 B3GNT6 TECTA CDY2B SPIN2B MCHR1 UBL7 AK1 HS6ST2 DOHH WWP2 PSMG4 TNKS2 PDLIM2 CKAP2
CCDC24 ADAM23 PIGQ NHLRC4 DEFB134 SPANXN2 SELENOS TP53RK MOB3B NGB XKR9 LACTB2 STRBP AIDA CEACAM6 ADTRP SSUH2 HIF3A WDR11 AOC1 PRRT3 TNNI3 AHNAK GALNT1 ZFP57
C1QTNF9B RCN1 NAPEPLD SPMIP6 MPG MPP4 DAPL1 ACER1 AIRE GOLGA6L7 BTN3A3 UNC5CL PDE10A MLIP C5AR1 FXYD6-FXYD2 MT1A GOLT1A USP48 TMUB2 PGA5 POLK MC3R UBC NIBAN3
ARHGEF26 SMIM38 LCN10 SLC34A1 SGIP1 TCERG1 SPAG17 MIS12 ITGB3 RGS17 H2BN1 CCDC137 TAFA1 THRAP3 OR6T1 FBXO8 SAXO3 LRRFIP2 LRRC72 AADACL3 PDE4DIP CCDC178 COL4A1 RNASET2 ISCA2
PDZRN4 TMEM141 HMGN2 BBS10 TMEM158 ARHGAP22 FANCD2 WFS1 PHB1 SOX14 ARHGEF6 HCAR2 TAAR8 TTF2 ESCO2 TSPY8 RIOX2 COL6A2 RAB5IF GBA3 CD244 EZR CMTM8 ANKRD2 FOXI1
VCY1B NOXRED1 PECR LNX2 PEAK1 NAA15 OR8U1 HCN3 BTNL9 CFAP97D1 STRADA CEP112 CYP1A1 ZNF561 CCDC172 CRACR2B GATC TRIAP1 PDE6D TMEM209 CEP85L TJAP1 REG4 PAH PRELID1
RAB24 GSTA2 IQCK KIF20B DNAJC25 DNAJC25-GNG10 DOK3 AKT1S1 ETFRF1 FBXO5 TLR3 TMT1A PIWIL1 ATP6V1C2 LRRC47 F8A1 F8A2 SP2 ITM2C MORN3 DLGAP5 MBD6 CLEC4D CDRT15L2 MTLN
ANKRD40 RPRM P2RY14 NCEH1 NR5A2 SLC41A2 IFNAR1 NR2F6 DEFB103B MMS22L SMURF1 CYP2J2 DUS4L-BCAP29 ACYP1 FBXL19 SPAG11B APOL2 ST8SIA3 HPS1 OR1N2 POLR1D HOXA3 OAS2 MDGA2 WBP1L
MX1 ARHGAP40 PAXIP1 FAM149B1 IFITM3 RCL1 CT45A8 SIX3 OR1J2 SLC22A16 SH3GL3 BCAP31 INVS ERP44 ZCWPW2 SAMD9L SH3GLB1 LYPD5 SKOR2 STYK1 AGAP5 SLC25A37 GNAZ RDH14 SLC10A2
VPS18 POMZP3 KLHDC1 OR1J4 JAKMIP2 PRPS1L1 SPRR2D PLCH1 SH3RF3 DHRS4L2 NIM1K ANKRD26 KPRP PDE2A PPP1R3E PFKFB2 OR1J1 AK5 ADORA1 TLCD5 HECTD4 IGIP BCAP29 SMIM15 ORAI2
OR2D2 MCOLN3 C5 BPIFA1 PCDHA4 DCAF12 GLRB ACE2 SPINT1 KBTBD4 ENG UXS1 TMEM265 UBXN8 VNN2 GPX8 KCNF1 CCDC9B ABCA2 DONSON RETNLB TPM3 TAF8 HABP4 OR52E2
TNFRSF6B TMPRSS11E ACADSB TRIM65 WBP11 NPBWR2 LRP11 KRTAP9-7 CEP170 AHCYL1 SOAT2 LRP5 POU4F2 MEAF6 TP53INP2 MANEAL PRPF38A TDRD6 STPG1 SLC35E2B POM121L2 BSG SMG7 H2AC14 LGI3
SFTPC LYSMD1 CLEC12A LACC1 ADAMTS9 PSTK TAF7 SLC16A8 HIF1A FILIP1L DNAJC5B PCK1 SLX1A SLX1B RNFT1-DT TCP11 APH1A PHACTR3 FZR1 CETP KAT6A PHF11 SLC1A6 GSDMC ARHGAP36
CLTC ZBED3 TAS1R3 MTCL3 ZNF816-ZNF321P ZNF816 PRH2 SDCCAG8 DEFB107B SCD5 NR5A1 FOXS1 EDA SRP72 TSPO TREML4 CR1L LYPD4 DMRTC2 ELF5 MFSD2B POLG2 MRPL20 PDLIM1 DDTL
CLEC12B PIK3C2B NSUN7 RBBP8NL CNPY3 UBE2M TAPT1 CNKSR3 TCF15 CILP USP24 LIMD2 CLCNKA CRTAM NPIPB7 PCDHGA12 SNX27 PAQR8 ARHGAP29 URAD KCNE1 OLIG2 SLC25A47 AKR7L SNRK
GCM1 MLPH HCLS1 OR10X1 GPA33 CTNS SHPK FZD9 TELO2 GCNT3 FBL ICAM1 TNFRSF11A CIAO1 TMEM127 LCA5 MTHFSD KRTAP19-1 CHTF18 ATF6B CUL2 SYN1 OR52N4 FSCB GRPR
EML6 EMCN DNAI7 REDIC1 SEPTIN6 PITX2 OR4M2B MINDY1 PRUNE1 MAMLD1 EIF5A2 FBXL20 CHRNA6 NUDCD3 NAIF1 SLC25A25 COX8C ELAPOR2 PGAM2 NPIPA2 MKLN1 NOP14 GRK4 LRRC10 MB
RGPD1 LHFPL3 SLC17A8 TRIM61 ITPR2 IGLL5 IL1R2 GALNT11 ZNF337 RAMAC DUSP4 MYOC VKORC1 FAM184B PRM3 SEMA3F HLX TMEM247 CMTM1 PIK3IP1 SART3 KRTAP10-8 RGMA ARL11 MRPS10
POLD4 POLR1H ISCA1 PPAN-P2RY11 TBL3 HIGD2B BBS4 CDK16 ROPN1 TSNAXIP1 DPEP2 ZBED6 ZC3H11A TBX15 C2CD5 FRYL GK SLC16A7 UMAD1 RPL22L1 TSC22D4 PDXP ST14 FABP1 PPARA
CDK5R2 USP3 MOGAT3 ZNF84 DCK DLC1 RAB6C MAP2K5 ZNF160 TXLNB MRS2 NUTF2 BBS9 ATG12 AVPR1A KIF26B GPR45 AP1S2 PCDHGC4 CPNE1 CFAP20DC EPHA3 FMNL3 CD2AP USP25
CCND3 DESI2 KLHDC7A PIK3AP1 ZDHHC7 TSPY2 HOXB13 PMAIP1 HOXD10 MSANTD3-TMEFF1 CNN3 GLT8D1 NDUFV1 NRG1 PLEKHA8 IL24 AP2A1 DMRTB1 SULT1C3 MINAR2 P2RY10 CLEC18B TULP1 TRPM7 EIF2S1
ARL4A LRRC15 MEGF9 KDR LYST PEDS1 RTN4RL1 ZNF628 CEPT1 CARS2 ALDH6A1 EDEM3 NAGA CPAMD8 PDIA2 MLXIP NPC1L1 NKX2-4 SLC34A3 RUVBL1 EEFSEC PRAM1 TEX264 HSD11B2 CTAGE8
CLDN1 CLDN16 GORASP2 PNMA5 DPP6 ANKRD12 LGALS7B FER TANC2 TYRP1 SPATS2 VAPB SMPD3 SYNGR1 DR1 TK1 AFMID LIN9 HECA GPN2 MXI1 CASP8 ZNF681 ZNF292 ALDH1A3
STING1 KRT32 SHB TENM1 MINPP1 TMEM116 CCL19 CPXCR1 AEBP2 APOC1 L3MBTL3 CFAP97 MAFF HOXB8 OR12D3 DUSP13B ZNF121 SPACDR PRAMEF10 GPR26 TPM4 RIC8A BET1L C1QTNF9 FAM174C
SGK1 KCNA4 SH3TC2 ATL1 LIN52 DMTF1 PRDM8 LMAN2L ILRUN CAPN10 NVL TOMM40 ZNF217 GRIN3A OR5M9 GLYCTK TRA2A SPARCL1 ADAM19 USP20 SLC9C2 QSOX1 RGSL1 CDRT4 BGLAP
FIG4 ARHGEF37 CSNK1A1 PGAP1 PTPRS PGM5 KRTAP17-1 PPP3R1 NKX2-5 RASAL1 MRPS15 NFS1 SPINT4 PXDNL NUP43 KRTAP4-5 KRTAP4-11 KRTAP4-12 PIRT ZNF562 CLEC18C CHRND ADARB1 DAB2 HOOK2
PSMA7 PGA4 KRT36 GATM FAM110D N4BP2 ARMCX5-GPRASP2 SUPT20H UXT CCM2 CTNNA2 GPR149 EIF3H SYNGR2 ADGRD1 EGFR NDUFS8 MEIOSIN TPPP2 SELE CCHCR1 SHISAL1 OSBPL2 TCF23 NT5DC2
ZNF329 VN1R4 TBCCD1 KCNT1 SLC39A2 DYNLRB1 SPSB4 ZNF213 SMIM10L2B EIF5 EIF4A3 PRSS3 TMEM45B MTNR1A NOMO3 PLA2G4E QRICH2 PTGES ZFAND2A GPR152 TMX1 FAHD1 GGT5 GPR25 PDHB
GPR3 CYB561A3 ARAP2 IFT38 RASGRP3 ENTPD3 FOXC2 SPG21 TNRC6B PIWIL3 ADCK5 CCIN PDCD2L TMEM69 GPBP1L1 SLC36A2 TGM2 SERINC4 HERC3 STBD1 XAB2 PET100 NEB NDUFV2 MMS19
SLC39A1 CDCP1 GSTT2 BABAM2 ANKRD20A1 EXOSC10 DDX3X OSMR SYNJ2 PGAP4 IVNS1ABP OR8G5 EMD SOS1 SPINK6 ATP1A2 TAS2R14 BDKRB2 PVRIG CAMK2A PTPRT TMEM238L MAML3 GIMAP4 CCDC194
MLKL FTMT MTFR1 VAC14 CLK3 ANK3 TTLL6 HS3ST5 RTKN2 ACBD6 GPR87 DSE MMP12 DEFB119 SLX4IP SMARCE1 EPHB2 RXRA CENPC CYP4B1 TGM5 GADD45G CD69 NRN1 VSTM2B
ZNF33A FLOT2 AIG1 SLFN11 CALN1 SLC4A7 PABPC1L2A VWA7 MUC7 FLRT3 BCL7B JAM3 BAHCC1 STAU2 CCDC25 WDR27 GKN1 NDUFB10 AMOTL1 EML1 FYB2 RPH3A NPRL2 DBR1 GLS2
LTB4R2 HSPE1 PGAP6 PIGA SH2D3C SNRNP48 STMND1 DCBLD2 SYNGR3 DNM2 STAM2 PITRM1 PGRMC1 ZC3H11B TICAM1 ENTHD1 SCO2 SNRPA1 GOLGA6L2 NPLOC4 RBMX RPS27L SLC46A2 GRK1 HS3ST6
GOLGA6L25 GXYLT1 PARL WIF1 KRT38 KCNIP3 FIBCD1 CABS1 GEMIN2 SH3GL2 ERLN PSMA5 PABPC5 TMEM245 MAN2A2 WFDC10B MYCBP2 LIPT1 TSGA10 FBXO2 LCE7A FAM193A MLC1 OR10G2 DDI2
NWD1 HNRNPCL4 LYZL2 OR52L1 ARPC2 CMAS CD46 SSB OTULIN ESRP2 EDAR ZDHHC11B UBE2L3 BDKRB1 NSUN5 TMEM244 AGAP3 VWC2 SVBP TPSD1 CDPF1 TOX KRT83 PPP1R16B TMEM275
COPS7B GGTLC3 CYP17A1 KEAP1 YWHAZ KRTAP12-4 YWHAQ ATP5MC3 BRINP2 GABBR2 UQCC2 MEIOB PPY NFATC2IP HS3ST4 SCNN1B MACC1 LRRIQ3 FPGT FPGT-TNNI3K SLC6A18 STT3B MPP2 BSPRY GABRA3
EBF2 BAK1 ARL2 DIAPH2 SYTL2 CLYBL EDC4 UHRF2 CACHD1 SDCBP2 NUAK2 ZNF717 MAZ CCDC134 WDR33 SLC22A2 MED14 PPP1R9B SSR4 MYL2 FJX1 UBP1 MGAT4D RNF20 MRPL41
ADD2 ST3GAL3 TMEM179 DOP1B OASL FTCD RAB3B MYNN EPN3 DNTT MMP1 FAM89A ELOF1 ARHGAP30 SLC35D2 SLC2A6 AURKA CSTF1 TMED7-TICAM2 NUDT14 CRTC1 DNAI1 ADAD2 SLC25A23 ZNF574
ONECUT3 CIMIP3 RTL8A ZNF830 COPE TFF1 SCAMP5 WDR25 FCRL3 CPXM1 NCOR2 MAP2K6 RBBP5 ADAMTS15 NEDD1 RNF113B FGF19 PTRH2 OR6C70 RAB37 TMCO4 RBP5 RBMY1D OR8I2 VIPR1
CYB561D1 SEC31A THAP9 CCDC3 GDF7 FSCN2 KL SLC22A31 CLIP2 MAP6 GLT6D1 CYP2U1 REEP2 SOX3 CORIN CCDC6 GSAP LY6G6F ANKRD65 TAF11L7 SSBP4 SH2B1 GOLGA3 GCLC CEBPA
SLC6A20 PDIK1L GOLT1B RECQL AKR1D1 RAB11FIP1 SPESP1-NOX5 TMEM185B PPP2CB ST6GAL2 CPT1C PLA2G4D FOXD3 KRT34 S100A9 METTL2B AMACR SLC6A15 SIAH1 KIF27 KHDC3L LFNG ALOX15 LAS1L OR8B2
CWH43 HMG20B NAV1 PTH1R SELENOH ATCAY MAP4K5 TRIM32 CLRN2 PLEKHH2 OR5B21 TEK MRPL55 BRF1 INPP5D SPATA16 ZNF883 SPDYE4 OLFML2A PCM1 RPL3 GNA14 RASAL3 SMNDC1 SLCO6A1
NR4A3 BTBD17 TACC1 TNNI1 GABRD PENK TJP1 H2BC5 VARS1 CLEC14A SCGB1D1 LYNX1 LYNX1-SLURP2 GRIN2A CSTF2T CPNE2 TGFB1I1 FLNA PLA2G3 PCDHGC3 DUSP22 ALX4 GABRA5 ENPP7 PPT1
EEF1AKMT3 NRL SMKR1 FCER2 CDH22 ACVR1C KLHL12 VCP PIH1D2 COMP DNAJB8 HNRNPUL1 FAM186B MFGE8 BANP LSM11 ARFRP1 PSMD12 NPTX1 FOSL2 DNASE1L1 BCL11B TTLL4 RADIL CCDC90B
RLBP1 ALKBH5 ACTR3B TUBGCP6 MIS18A RWDD3 DPY19L4 ZNF358 FUT1 PLA2G12B CHIA LPAR2 CLCN6 BTBD19 LHFPL1 BIRC5 KIF14 PPP1R1A RGS7 CPNE4 PTDSS1 APOE TSPAN6 MNAT1 MUL1
FNTA RNF224 BRD9 TRIP13 FGF21 CA7 CADPS TFAP2E GALNT10 ANKRD18A PDZD9 CASR PLD5 PHETA1 HNRNPUL2 RNASEH1 AP1G1 OR5AU1 RABIF APOL3 NHERF1 LIX1L MEN1 PDPN COG8
AK7 EXOSC4 FASN MED13L FAM24B ZNF624 SPACA1 ERO1B TGFB1 FBH1 P2RY1 TMEM243 SEC13 FRMD5 CYP4V2 CNPY2 AHRR DSC3 TOR2A CSMD1 KNOP1 BCO1 PRR23C TSPAN17 NPHS2
TSPAN10 STX6 PPP4R3A SACK1A NEUROG3 IGSF9B RDX PTPRM ZNF586 PURG WRN PARP6 LRRN2 SRRM5 TWIST2 ZNF45 SMAD2 THPO USP46 SAXO4 PHOSPHO2 KLHL23 CFAP210 NAT14 TCTN1
WARS2 BCL2L1 ACAD11 ZC3H12B ZC4H2 PINLYP LTBP4 DNAI2 PROSER3 EFTUD2 CRLF2 ZBTB48 CLBA1 CDK20 TMEM139 DHX38 BPY2C CFAP73 WNT3 WNT9B GUCY2C CFAP54 ZCCHC8 KIF17 CLIC1
ODAD4 ZNF800 FNDC7 NAA20 LKAAEAR1 SFR1 ARMC3 ZNF674 ZC3H3 OR5B2 ELOA2 SMC1A CCDC40 TEKT4 NCK2 MATK MDH1 MPIG6B TCOF1 SALL2 KCNRG POLR3H MAP9 FGFRL1 NSDHL
KRT39 WDR49 DMAP1 CXCL6 SOHLH1 TBC1D3G DUT-AS1 STK36 RNF25 SMG5 GRM3 SMIM47 STMN4 NPIPB3 NPIPB4 TRIQK CX3CL1 PDAP1 BUD31 SACS ENO4 ZNF646 YOD1 EIF3I MED6
GUCY1B1 RNF227 DYRK1B TTC16 CAMK2D TESK1 LRRC66 OR1E2 TBC1D9 IER2 STX10 PRR22 ZNF621 YPEL5 SLC30A5 B3GALT2 CPEB2 CNGA4 FHIP1B NME5 BAIAP2 S100A13 SURF1 HOMER3 MDFIC2
PHEX GOLGA6A EFCC1 PHACTR4 ANKS4B TAAR1 SOX15 ALOX15B SNAI3 KPNB1 SERPINB13 RAMACL BRDT SMOC1 NEURL4 MAP3K14 S1PR5 HELT FKBP5 ELMO3 PCBP2 IGSF11 TEX55 CYP1B1 H2BW1
STAM PPID WAC RAB23 RASL10A NRXN1 VTA1 STARD13 KRT40 ROCK2 TAS2R30 PPIG CBY2 CCM2L SPCS1 FAM13C LAIR1 RABL2B PIK3C2G TRIM16 LUM FBXO48 ASPDH JOSD2 SYT13
SLC15A5 KRT16 GABRA6 SLC9A4 SGO2 SOFU1 PI15 ALPK2 BTNL8 KLHDC3 ACAD10 C6orf89 PAX8 IFT57 WFIKKN2 EFR3B TPRA1 FCGR3B NFRKB ARHGAP26 CCER1 GPR137B GOLGA8S GOLGA8F ZNF510
BCL2L10 SLC25A39 COL1A1 UBR5 SHROOM1 RBM23 CENPVL2 KRT5 LENG1 HEATR4 DRP2 EIF4ENIF1 PRMT8 ZBTB12 DLX2 OR52D1 FIGN EVA1A BOLL MRPL10 LRRC46 DENND6B GOLGA6L4 NMT1 FCRL5
TMED9 TBCC SPDYE2B SPDYE1 SPDYE2 MMP2 RNF121 RFC3 PRDX4 KLRG2 ALDH5A1 MYL4 KICS2 PMEL GAS2L3 OTUB2 MANBA RPL34 KCNK1 SPICE1 FDXACB1 ZBTB40 CLDN3 WASH8P HSFY2
TRIM74 HSFY1 KLHL3 KRTAP24-1 DNAH9 ZNF578 ASB7 TRAPPC6A NLRP2B BCLAF1 CNRIP1 EIF1AX CFAP45 SERPINB6 FCAR ANKRD28 CITED1 TPCN1 DRC10 LOXL3 ZNF785 HHATL CCDC110 ACTL6B POPDC1
RASL10B SPRR1B RIMOC1 CLIC6 UEVLD DEFB104B MISFA UBLCP1 PLP2 NXF3 PDE6C PCSK5 TMEM131L ASF1A SUN2 DNAL4 VCF2 RNF133 OR9Q1 SAXO1 RRAGA NAALADL2 DZANK1 MAGI3 OPN1SW
CPNE6 FGF5 SPSB2 RPL31 NHLH2 GRID2 CBR3 IFT43 ANGPTL2 HTR2A VPS16 MYH2 LOXL2 TPP2 GSX2 XPNPEP3 S100A8 ADIPOR1 ACSM4 SNTN PTGES3 OR3A1 LUZP4 RSPH4A LCA5L
VSIG8 AGER ZNF540 RYR3 TEX11 SLC25A35 DCT RAB4B TMPRSS2 TMF1 TMEM135 CTNNA1 ASB4 CDKL2 DMXL1 SRRD HPS4 FFAR3 YTHDC2 PCDHB6 KLF3 HELZ2 CDCP2 GTF2B TOPORS
DNAJC1 EDN3 SLC35G3 TSPY4 TSPY9 ROS1 MUSK HFE LRRC25 GAMT CIBAR2 ALKBH7 POLR3A USP7 CORO7-PAM16 DNAJA3 REC8 KERA OR6C76 ALDH1L2 ZDBF2 OR5M11 SPADH SCN8A SMAD5
STRIP1 NCR3LG1 ACSBG1 OR4F15 CCDC7 RPE65 TRPV4 FAM90A1 MARCHF10 TTC24 GCHFR TSPAN8 CDCA4 CHAMP1 TRMT10B ADAMTS6 FAM236C UGGT2 MT1E ORMDL3 GPR63 MAB21L2 CREG2 NOP56 OR3A3
LCE1E GATAD2A CD226 BID ARFGAP2 OR1G1 FAM131C PIGC COPG2 SETD2 LINC02762 CCDC116 DYTN USP4 TRIM21 FGF3 GANC TSPAN3 FSTL5 NDN EIF3G ZNF547 ZG16B SOS2 LZTS3
HSD17B6 SLC25A27 RTP3 VCF1 FIBP NALCN PECAM1 CD302 HOOK1 HOXD13 TOR1AIP1 OR52A5 RGS16 SMIM35 PRELP GALC DFFA LAMB1 METTL26 PHF19 H2AC25 H2BC26 MRPS9 EMX2 NOX3
OARD1 LRRC32 GSX1 CCNK COL23A1 TEX10 SLC1A1 SATB1 MTHFR PSMD13 SIRT3 GPR155 OSBPL11 XPO4 ADAT1 SANBR PHAX MAPRE3 FBXW7 POLGARF NOTO SPANXA2 CACNG3 FTHL17 TMC2
HECW1 SETD9 KCNU1 THOC6 SFRP1 ELAVL2 CHST3 B4GALT4 SPECC1 FAM3B VPS35 ORC6 LDHD AKAP8L AKIRIN1 NUDT6 AFG2A TONSL TSPAN19 LRRIQ1 C1QL1 IFNA7 CCDC150 BATF3 ADGB

Gene list: RFX4
regulatory factor X, 4 (influences HLA class II expression). This gene is a member of the regulatory factor X gene family, which encodes transcription factors that contain a highly-conserved winged helix DNA binding domain. The protein encoded by this gene is structurally related to regulatory factors X1, X2, X3, and X5. It has been shown to interact with itself as well as with regulatory factors X2 and X3, but it does not interact with regulatory factor X1. Alternative splicing results in multiple transcript variants. [provided by RefSeq, May 2011] (NCBI Entrez Gene Database, 5992)
Link: https://ncbi.nlm.nih.gov/gene/5992
